Curated Gene Ontology annotations of one organism
Evidence codes: EXP inferred from experiment; ISS sequence or structural similarity

L-tryptophan catabolic process (biological process, GO:0006569)
- kynB (Kynurenine formamidase): involved in, ISS

arylformamidase activity (molecular function, GO:0004061)
- kynB: enables, ISS

homoserine O-succinyltransferase activity (molecular function, GO:0008899)
- metXS (Homoserine O-succinyltransferase): enables, EXP PMID:28581482

protein homodimerization activity (molecular function, GO:0042803)
- hemF (Oxygen-dependent coproporphyrinogen-III oxidase): enables, ISS

transaldolase activity (molecular function, GO:0004801)
- tal (Transaldolase): enables, ISS

Organism: Bordetella petrii DSM 12804
